Disease: Perrault syndrome
Species: Xenopus laevis
Database: Alliance of Genome Resources disease annotations
Description: A syndrome that is characterized by sensorineural hearing loss and ovarian failure.
Identifier: DOID:0050857
Parent terms: is a autosomal recessive disease; is a gonadal dysgenesis; is a syndrome; is a Deafness
Child terms with annotated genes: Perrault syndrome 7 (1); Perrault syndrome 2 (1); Perrault syndrome 6 (1)
Evidence codes: IEA electronic annotation

Associated genes (5):
- clpp.L (caseinolytic mitochondrial matrix peptidase proteolytic subunit L homeolog): implicated via orthology, IEA based on CLPP (Hsa)
- clpp.S (caseinolytic mitochondrial matrix peptidase proteolytic subunit S homeolog): implicated via orthology, IEA based on CLPP (Hsa)
- hsd17b4.L (hydroxysteroid (17-beta) dehydrogenase 4 L homeolog): implicated via orthology, IEA based on HSD17B4 (Hsa)
- lars2.L (leucyl-tRNA synthetase 2 L homeolog): implicated via orthology, IEA based on LARS2 (Hsa)
- twnk.L (twinkle mtDNA helicase L homeolog): implicated via orthology, IEA based on TWNK (Hsa)

Further genes annotated to more specific terms (3):
- hars2.L (histidyl-tRNA synthetase 2 L homeolog)
- dap3.L (death associated protein 3 L homeolog)
- eral1.L (Era-like 12S mitochondrial rRNA chaperone 1 L homeolog)
